Organism: Caenorhabditis elegans
Source: Gene Ontology annotations
Aspect: cellular component
Evidence codes: IBA biological aspect of ancestor; IEA electronic annotation

Genes annotated directly (6):
- nse-4 (Non-structural maintenance of chromosomes element 4): part of, IEA; IBA
- smc-5 (Structural maintenance of chromosomes protein 5): part of, IBA
- nse-1 (Phorbol-ester/DAG-type domain-containing protein): part of, IEA; IBA
- ZK1248.11 (E3 SUMO-protein ligase NSE2): part of, IEA; IBA
- smc-6 (Structural maintenance of chromosomes protein 6 homolog smc-6): part of, IBA
- C23H4.6 (AAA_23 domain-containing protein;RecF/RecN/SMC N-terminal domain-containing protein): part of, IBA

GO term: Smc5-Smc6 complex
A conserved complex that contains a heterodimer of SMC proteins (Smc5p and Smc6p, or homologs thereof) and several other proteins, and is involved in DNA repair and maintaining cell cycle arrest following DNA damage. In S. cerevisiae, this is an octameric complex called Mms21-Smc5-Smc6 complex, with at least five of its subunits conserved in fission yeast and humans.
Identifier: GO:0030915
Parent terms: is a SUMO ligase complex; part of condensed chromosome
